Superficial layer  neuron, Embryonic brain
Mus musculus, CellMarker 2.0

Papers: miR-137 and miR-122, two outer subventricular zone non-coding RNAs, regulate basal progenitor expansion and neuronal differentiation. Cell reports 2022 (PMID 35172154)
Tissue: Embryonic brain
Condition: normal

Marker genes (1):
- Satb2 (special AT-rich sequence binding protein 2): experiment (PMID 35172154)
